Relations of Homo sapiens HNRNPL in MSigDB transcription factor motif sets, through Pathway Commons

HNRNPL has its expression controlled by AHR; EGR1; EGR2; EGR3; GATA1; GATA2; GATA3; HNF1A; LMO2; MAZ; MEF2A; NRF1; PAX4; PCBP1; SP1; SP3; TFAP2A; TFAP2C.